mucopolysaccharidosis X
Rattus norvegicus, Alliance of Genome Resources disease annotations

A mucopolysaccharidos characterized by childhood-onset disorder associated with disproportionate short-trunk short stature and skeletal, cardiac, and ophthalmologic abnormalities that has material basis in homozygous or compound heterozygous mutation in the ARSK gene, which encodes arylsulfatase K, on chromosome 5q15.

Identifier: DOID:0061128
Synonyms: ARSK deficiency; ARSK-RELATED CONDITION; arylsulfatase K deficiency; MPS10; MSP type X; mucopolysaccharidosis due to ARSK deficiency
Parent terms: is a mucopolysaccharidosis
Evidence codes: IEA electronic annotation

Associated genes (1):
- Arsk (arylsulfatase family, member K): implicated via orthology, IEA based on ARSK (Hsa), Arsk (Mmu)
